# {4-[3-(4-ACETYL-3-HYDROXY-2-PROPYLPHENOXY)PROPOXY]PHENOXY}ACETIC ACID

Organism: Homo sapiens
Source: DGIdb

Targets (6):
- PPARA (peroxisome proliferator activated receptor alpha): DTC
- NFE2L2 (NFE2 like bZIP transcription factor 2): DTC
- USP1 (ubiquitin specific peptidase 1): DTC
- CYP2C9 (cytochrome P450 family 2 subfamily C member 9): DTC
- PPARD (peroxisome proliferator activated receptor delta): agonist; DTC, GuideToPharmacology
- VDR (vitamin D receptor): DTC
